Gene list: ARL3
Organism: Homo sapiens
Source: Harmonizome dataset MSigDB Cancer Gene Co-expression Modules
Set type: co-expressed gene
Association: gene-gene associations by co-expression of genes across collections of microarray samples
Measurement: gene expression by microarray or RNA-seq
ADP-ribosylation factor-like 3. ADP-ribosylation factor-like 3 is a member of the ADP-ribosylation factor family of GTP-binding proteins. ARL3 binds guanine nucleotides but lacks ADP-ribosylation factor activity. [provided by RefSeq, Jul 2008] (NCBI Entrez Gene Database, 403)
Link: http://www.broadinstitute.org/gsea/msigdb/cards/MORF_ARL3

Genes (306):
ABCB1, ABCB10, ABCB9, ABCC8, ABO, ACKR1, ADAM20, ADAMTSL3, ADCY3, ADCYAP1, AFF2, AMMECR1, AMOT, AOC4P, AQP5, AQP7, ARFGEF2, ARL3, ART1, ASB4, ATF2, ATF7, ATP10B, ATP6V0A2, ATP6V1B1,
ATP8B1, ATXN3, BARX2, BCL2, BCL2L11, BMP10, BNIP1, BRCA1, BRD4, C1orf216, CACNB1, CADM4, CALN1, CAMK2G, CAMK4, CASP10, CCL16, CCR3, CD6, CD8A, CDC73, CEACAM4, CELA2B, CEP162, CFH,
COL14A1, COL19A1, COL8A1, COLGALT2, COLQ, COQ7, COX6A2, CPB2, CRHR1, CTRL, CXCL5, CYP11A1, CYP2A6, CYP2D6, CYP2E1, CYP4F2, DBT, DDX52, DGCR5, DKFZP434C153, DKK4, DNAJC16, DOCK1, DPT, DRC3,
DTNA, EDIL3, ELAVL2, ELL2, EN2, EPHB2, ERC1, ERCC4, ESR1, ETV3, EXOC4, F2RL3, FAM153B, FAS, FBXL4, FGF18, FIG4, FLJ16124, FLT1, FNTB, FOSL1, FRY, FRYL, FSHR, FUT6,
FZD5, GABRA1, GABRB2, GCA, GCM1, GJB5, GLE1, GNG4, GNPAT, GPATCH8, GPLD1, GPR171, GPR18, GPR19, GRIK1, GRIK5, GRIP2, GUCY2C, GUCY2F, H3C6, HABP4, HCRTR2, HNF1A, HOXA11, HOXD4,
HSD3B2, HTR1B, HTR1E, HTR3A, HTR4, HTR7, IFT27, IGF2, IGKV7-3, IL11RA, IL13, IL16, INA, IPO9, IQCK, ITIH3, ITIH4, IVL, JADE3, JRK, JRKL, KCNA5, KDR, KLHL18, KLRC4,
KNG1, KRR1, KRT2, KRT33A, KRT86, LGI1, LORICRIN, LPGAT1, LTBP4, LY9, MAGEA8, MAGEA9, MAGI1, MAP2, MAPT, MC5R, MDM2, MFN1, MLLT10, MON2, MSH3, MSL3, MSX1, MYL3, MYOZ3,
MYT1, NCKIPSD, NEUROD2, NF1, NFAT5, NFIC, NHEJ1, NOS2, NOTCH4, NPFF, NR1I2, NR2F1, NR3C2, NRP2, NRTN, NRXN1, NTNG2, NXPE3, OCM, OPLAH, OPRL1, OR10H3, OR2B6, P2RY10, PART1,
PAX6, PAX7, PAX9, PAXIP1, PCM1, PDE10A, PDE4D, PDE6A, PGM3, PHF10, PHLDB1, PHOX2B, PIGR, PIK3C2A, PIK3CB, PLEKHB1, PLPPR4, POFUT2, POLR1HASP, POLR2K, POU6F1, POU6F2, PPP1R12B, PPP1R1A, PPP2R5B,
PRIM2, PRKACA, PSG1, PTPRB, PVR, R3HCC1L, RAD51D, RB1CC1, RGS7, RORB, RPS6KA5, RREB1, RUNX2, RXRG, RYR3, S100A5, SCAMP1, SCAPER, SCN7A, SERPINA4, SEZ6L, SGPL1, SIM2, SIRPB1, SIX6,
SKI, SLC13A2, SLC15A1, SLC16A5, SLC17A3, SLC18A1, SLC22A6, SLC2A1, SLC33A1, SLC46A3, SLC4A3, SLC4A8, SLC6A11, SLC6A2, SMYD5, SPA17, SPAG11B, SRPK3, STAC, STK17A, SULT2B1, SULT4A1, SUPT3H, SYNJ2, SYT5,
TACC2, TANC2, TBC1D22A, TBX19, TBX5, TBXT, TENM4, TFDP2, TIE1, TMEM11, TMEM26, TNFRSF25, TPD52, TRIM24, TRIO, TSPAN2, TSSK2, UBE4B, ULK2, WBP4, ZBTB14, ZBTB40, ZNF133, ZNF141, ZNF157,
ZNF202, ZNF266, ZNF33B, ZNF500, ZP2, ZSCAN26
